GO term: beta-N-acetylglucosaminylglycopeptide beta-1,4-galactosyltransferase activity
Species: Caenorhabditis elegans
Database: Gene Ontology annotations
Description: Catalysis of the reaction: UDP-galactose + N-acetyl-beta-D-glucosaminylglycopeptide = UDP + beta-D-galactosyl-(1->4)-N-acetyl-beta-D-glucosaminylglycopeptide.
Identifier: GO:0003831
Parent terms: is a UDP-galactosyltransferase activity
Aspect: molecular function
Evidence codes: IDA direct assay

Genes annotated directly (1):
- galt-1 (Beta-1,4-galactosyltransferase galt-1): enables, IDA PMID:23754284
